# toll-like receptor 8 signaling pathway

Organism: Mus musculus
Source: Gene Ontology annotations
Aspect: biological process
Evidence codes: IDA direct assay; IEA electronic annotation; ISO sequence orthology; ISS sequence or structural similarity

The series of molecular signals initiated by a ligand binding to the endolysosomal toll-like receptor 8.

Genes annotated directly (3):
- Myd88 (myeloid differentiation primary response gene 88): involved in, ISS; IEA; ISO
- Tlr7 (toll-like receptor 7): involved in, IDA PMID:12032557
- Tlr8 (toll-like receptor 8): involved in, ISS; IEA; ISO

Identifier: GO:0034158
Synonyms: TLR8 signaling pathway; toll-like receptor 8 signalling pathway
Parent terms: is a endolysosomal toll-like receptor signaling pathway
